MP:0002572 abnormal emotion/affect behavior
Mus musculus, Enrichr library MGI Mammalian Phenotype 2017

Set type: genes associated with a phenotype

Genes (24):
Abca2, App, Cadps2, Celf6, Chrna4, Csmd1, Cyp19a1, Fosb, Gabbr1, Gabbr2, Gria1, Gria2, Hcn2, Kcnj11, Lrrtm1, Ndufs4, S100a1, Slc18a2, Slc6a2, Syn1, Syn2, Tlr3, Tph2, Ube3a
